mitochondrion targeting sequence binding (GO:0030943)
Mus musculus, miEAA, GO Annotations indirect mature

microRNAs (10):
mmu-miR-149-5p, mmu-miR-30a-5p, mmu-miR-30b-5p, mmu-miR-30c-5p, mmu-miR-30d-5p, mmu-miR-30e-5p, mmu-miR-362-5p, mmu-miR-384-5p, mmu-miR-425-5p, mmu-miR-758-3p
